Organism: Homo sapiens
Source: GenCC gene-disease validity submissions

Genes (1):
- GATA1 (GATA binding protein 1): moderate (x-linked, Genomics England PanelApp); strong (x-linked, Labcorp Genetics (formerly Invitae)) PMID:23704091

Disease: thrombocytopenia, X-linked, with or without dyserythropoietic anemia
Identifier: MONDO:0010308
